Organism: Homo sapiens
Source: ChEA3 tissue library, lung
Content: genes co-expressed with the factor in samples of this tissue

Co-expressed genes (300):
IREB2, HLCS, DACT3, GPR137C, RIMBP3, ANKRD30B, H4C1, ARGFX, PLA2G4D, PLCD4, ST8SIA1, CHAF1B, ZNF623, MARCKSL1P2, LGR6, H2AC12, WDR31, ZNF781, TUBD1, ZNF638, PTCH2, ZNF382, ARGFXP1, KIAA0586, H2BC3,
TMEM120B, KY, H3P4, H4C2, DDX19A, OR51E2, ZNF500, S1PR3, AC002314.4, ZNF277, INTS10, SGO1, DDX25, H2AC4, SPAG7, OSBPL10, TSPAN10, ZNF90P3, SLC1A6, H4C11, SHF, H4C9, PRMT7, H3C12, AZU1,
H3C13, GTF2IRD2, H4C13, C5orf63, AC098614.2, TMEM130, EFCAB12, SEC22A, DBP, TTI2, NPHP1, OR7D2, NOX5, KIN, ADGRD2, MRPS17P1, VTI1A, E2F3P2, RTCA, ATP5PD, H2BC11, VENTX, ARSG, H3C15, H3C14,
CTD-2369P2.10, NUGGC, VPS50, H4C5, ICE2, AC111200.2, ZFR2, FKRP, PLEKHJ1, H2AC21, NEK4, MROH8, ZNF556, RP13-198D9.4, PCDHGB8P, SIAE, STXBP4, ISCA1, ZNF124, MIGA1, SLC28A2, ZNF835, RAB29, H2AC7, CCDC77,
TRIM73, GNPTAB, MOCS3, XKR5, AMT, CPT2, SLC24A4, ZNF329, MAPK12, U91328.2, MCM8, H2AC15, ZSWIM1, H2BC10, CTC1, H2BC5, MITD1, BBIP1, H2BC17, ZNF8, ZSCAN5A, ICA1L, H4C8, TCF23, SKP2,
TFAP4, ZNF557, SPIB, PIGL, TRPM7, DNAJB14, EHMT1, C3orf70, SLC15A1, THAP6, H3C11, CDC5L, LIN54, RP11-566K19.12, PRDM7, MMS22L, MAPK9, H4C4, AL354828.1, ZNF3, TRPM1, POMZP3, XYLB, H4C14, DNAJC24,
SATB2, H4C6, PIPOX, HRH4, YEATS2, ATAD5, H3C1, H4C16, GOLGA2P9, SERAC1, RP11-358N4.3, MEIOC, MS4A10, CATSPERG, PGPEP1, H3C3, RHNO1, PCDHGA6, CACNG8, HES7, ZNF772, POLQ, NPAP1P3, ZNF383, NHLRC2,
ZNF791, H2AC16, RP11-285M22.2, NELFA, YIPF4, ZNF674, HEMK1, ZNF225, FBXO48, LASP1NB, CTRC, DNAL1, ZNF667, TMEM266, AFG2A, GREB1, CCL16, NDUFS1, MTO1, PSPN, DDX52, DAND5, MRPL42, TSPY6P, TCEANC2,
ARL10, GPATCH2, XYLT2, PGBD4, STAMBPL1, H2BC2P, TBC1D31, PHF6, UAP1L1, H2BC27P, AP000721.4, ZNF850, ZNF99, H2AC8, C5AR2, ZGLP1, PHLPP2, DAGLB, AP1M1, TVP23A, RPS27L, NRDE2, AP5M1, ESCO2, H4C15,
SUMO2P17, LYRM7, GTPBP10, ZCCHC8, DBR1, SEPTIN14, TRDMT1, TYW5, PEX26, ZNF714, OR2T2, GPALPP1, PMS1, EBLN1, AF111168.1, TRUB2, INTS6, OR6C7P, ZFP14, VWA5B1, ABRAXAS1, CENPP, KIF6, CTD-2342I9.1, SMIM31,
RP5-859M6.1, ZNF738, RP11-497H16.5, ATP6V0A2, EPHA3, ACSF3, RP11-354K4.1, ZNF234, SCAND2P, SYAP1, WDR36, RP11-572H4.1, SFXN5, TVP23C, ZNF891, ADAMTSL5, H4C3, BRIX1, NANOG, NUDT17, ZNF527, SLC60A2, ZNF549, OAZ3, CTC-281F24.3,
CHST12, C20orf144, PKD1L2, ATG7, ARHGAP11B, KATNBL1P4, POFUT3, KCNV1, LINS1, UNC13C, LEKR1, CYP4F8, NDUFAF5, CDY19P, RP11-570L14.1, FAM149B1, ZNF85, CTD-2651B20.5, TBCK, ANKRD13C, BLTP3A, XRCC2, RBM28, PPIP5K2, HELLS

Transcription factor: ZNF624 (zinc finger protein 624)
